Organism: Homo sapiens
Source: Harmonizome dataset HuGE Navigator Gene-Phenotype Associations
Set type: phenotype
Association: gene-phenotype associations by automated GWAS curation
Measurement: genetic association by text-mining

Genes (69):
MBL2, MMP2, SERPINE1, IL18, IL10, IL6ST, SELL, IL6R, MMP1, MMP12, IL4, NFKBIA, TAP1, PLAU, FGF7, TIRAP, MMP9, ADORA1, ADORA2A, MTHFR, IL12A, F13A1, MMP14, SFTPB, MMP16,
IFNG, ABCA3, LTA, TLR2, F2, F7, IL6, GSTT1, GSTM1, IL1RN, IL18RAP, NR3C1, ACE, FGF3, TLR6, TLR1, NOS3, VEGFA, TTF1, DAG1, TNF, SFTPC, IL18R1, FGFR2, TLR4,
SELP, HLA-DRB1, TLR5, HLA-A, F5, FGFR4, HLA-B, SFTPD, GSTP1, MIF, IGF1, FGF18, TGFB1, SPOCK2, SELE, FGF2, CMKLR2, HLA-C, SIRPA

Gene list: Bronchopulmonary Dysplasia
Bronchopulmonary dysplasia is a chronic respiratory disease that results from complications related to lung injury during the treatment of respiratory distress syndrome in low-birth-weight premature infants or from abnormal lung development in older infants. Clinical signs are tachypnea, tachycardia and signs of respiratory distress such as intercostal recession, grunting and nasal flaring. (Orphanet Rare Disease Ontology, Orphanet_70589)
